Organism: Danio rerio
Source: FishEnrichr library GO Biological Process 2018
Set type: genes annotated to a Gene Ontology biological process

Genes (10):
impa1, impa2, inpp5b, inpp5jb, inpp5ka, inpp5kb, inpp5l, ocrl, si:ch211-160o17, synj1

Set: inositol phosphate dephosphorylation (GO:0046855)
